negative regulation of vasoconstriction (GO:0045906)
Mus musculus, miEAA, GO Annotations indirect mature

microRNAs (30):
- mmu-miR-101a-3p
- mmu-miR-101b-3p
- mmu-miR-106a-5p
- mmu-miR-107-3p
- mmu-miR-124-3p
- mmu-miR-125b-5p
- mmu-miR-129-5p
- mmu-miR-144-3p
- mmu-miR-15a-5p
- mmu-miR-17-3p
- mmu-miR-17-5p
- mmu-miR-1952
- mmu-miR-195a-5p
- mmu-miR-199a-5p
- mmu-miR-20a-5p
- mmu-miR-20b-5p
- mmu-miR-210-3p
- mmu-miR-29a-3p
- mmu-miR-31-5p
- mmu-miR-324-3p
- mmu-miR-329-3p
- mmu-miR-3473c
- mmu-miR-362-3p
- mmu-miR-370-3p
- mmu-miR-375-3p
- mmu-miR-466i-3p
- mmu-miR-5101
- mmu-miR-758-3p
- mmu-miR-9-5p
- mmu-miR-93-5p
